Organism: Rattus norvegicus
Source: Rat Genome Database disease ontology annotations
Evidence codes: ISO sequence orthology

Genes annotated directly (1):
- RT1-Db1 (RT1 class II, locus Db1): susceptibility, ISO PMID:11369906

Disease: Actinic Prurigo
Identifier: DOID:9000942
Synonyms: Polymorphic Light Eruption, Hereditary
Parent terms: is a photosensitivity disease; is a Genetic Skin Diseases
